myosin filament
Candida albicans SC5314, Gene Ontology annotations

A supramolecular fiber containing myosin heavy chains, plus associated light chains and other proteins, in which the myosin heavy chains are arranged into a filament.

Identifier: GO:0032982
Parent terms: is a supramolecular fiber
Aspect: cellular component
Evidence codes: IBA biological aspect of ancestor

Genes annotated directly (1):
- MYO1 (myosin 1): is active in, IBA
